Abnormal vaginal discharge
Homo sapiens, Human Phenotype Ontology gene annotations

Anomalous amount, odor, or consistency of the fluid or mucus that comes from the vagina

Identifier: HP:0034269
Parent terms: is a Abnormal vaginal physiology

Genes with this phenotype in their diseases (1):
- SPINK5 (serine peptidase inhibitor Kazal type 5): Netherton syndrome (OMIM:256500, 1/1)
